GO term: DNA-binding transcription repressor activity
Species: Arabidopsis thaliana
Database: Gene Ontology annotations
Description: A DNA-binding transcription factor activity that represses or decreases the transcription of specific gene sets.
Identifier: GO:0001217
Parent terms: is a DNA-binding transcription factor activity
Child terms with annotated genes: DNA-binding transcription repressor activity, RNA polymerase II-specific (6)
Aspect: molecular function
Evidence codes: IBA biological aspect of ancestor; IDA direct assay; IEA electronic annotation; IMP mutant phenotype

Genes annotated directly (24):
- HRS1: enables, IDA PMID:31811679
- AT1G68670 (myb-like transcription factor family protein): enables, IDA PMID:31811679
- AT3G43990 (Bromo-adjacent homology (BAH) domain-containing protein): enables, IBA
- AT1G22250 (uncharacterized protein): enables, IDA PMID:36012319
- AT1G13940 (T-box transcription factor, putative (DUF863)): enables, IDA PMID:40295864
- AT2G46490 (uncharacterized protein): enables, IDA PMID:36840200
- LBD42 (LOB domain-containing protein 42): enables, IDA PMID:37501369; IEA
- AT5G35110 (uncharacterized protein): enables, IDA PMID:36840200
- AT1G26620 (T-box transcription factor, putative (DUF863)): enables, IDA PMID:40295864
- LBD39 (LOB domain-containing protein 39): enables, IDA PMID:37501369; IEA
- LBD7 (LOB domain-containing protein 7): enables, IDA PMID:37501369
- AT4G23120 (Bromo-adjacent homology (BAH) domain-containing protein): enables, IBA
- LBD40 (LOB domain-containing protein 40): enables, IDA PMID:37501369; IEA
- AT4G11560 (bromo-adjacent homology (BAH) domain-containing protein): enables, IDA PMID:33433058; IBA
- LBD37 (LOB domain-containing protein 37): enables, IDA PMID:37501369; IEA
- LBD38 (LOB domain-containing protein 38): enables, IDA PMID:37501369; IEA
- AT1G78170 (E3 ubiquitin-protein ligase): enables, IDA PMID:36012319
- AT2G25120 (Bromo-adjacent homology (BAH) domain-containing protein): enables, IBA
- AT1G69360 (T-box transcription factor, putative (DUF863)): enables, IDA PMID:40295864
- LBD41 (LOB domain-containing protein 41): enables, IDA PMID:37501369; IEA
- LBD26 (LOB domain-containing protein 26): enables, IDA PMID:37501369
- WRKY14 (WRKY DNA-binding protein 14): enables, IMP PMID:36155833
- HAT22 (Homeobox-leucine zipper protein family): enables, IDA PMID:35937537
- LBD27 (LOB domain-containing protein 27): enables, IDA PMID:37501369

Further genes annotated to more specific terms (6):
- AT2G33620 (AT hook motif DNA-binding family protein)
- AT3G04590 (AT hook motif DNA-binding family protein)
- AT5G05800 (Myb/SANT-like DNA-binding domain protein)
- CDF1
- EMB1789 (CCCH-type zinc finger family protein)
- SOB3 (Putative AT-hook DNA-binding family protein)
